Disease: autosomal dominant distal hereditary motor neuronopathy 5
Species: Danio rerio
Database: Alliance of Genome Resources disease annotations
Description: An autosomal dominant distal hereditary motor neuronopathy that is characterized by onset of distal muscle weakness and atrophy predominantly affecting the upper limbs in the first few decades of life and that has material basis in heterozygous mutation in the GARS gene on chromosome 7p14.
Identifier: DOID:0111203
Synonyms: DHMN5; DHMN5A; DHMN-V; DHMN VA; distal hereditary motor neuronopathy, Harding type VA; distal hereditary motor neuronopathy type 5
Parent terms: is a autosomal dominant distal hereditary motor neuronopathy
Evidence codes: IEA electronic annotation

Associated genes (1):
- gars1 (glycyl-tRNA synthetase 1): implicated via orthology, IEA based on GARS1 (Hsa)
